# liver cell line

Organism: Homo sapiens
Source: Harmonizome dataset TISSUES Curated Tissue Protein Expression Evidence Scores
Set type: tissue
Association: protein-tissue associations by integrating evidence from manual literature curation
Measurement: association by literature curation

Genes (200):
ADH4, AGA, AGPAT3, AHCTF1, AHSG, AIMP2, AK2, ALB, ANKRD49, AP1AR, AP3D1, ARL17A, ARL17B, ARPC2, ARPC4, ASPG, ATAD2, ATG4D, ATG5, ATP5IF1, ATP5MJ, ATPAF1, B4GALT1, BIRC2, BIRC3,
BLOC1S2, BNIP3L, BRF2, BTG2, CALD1, CEPT1, CIAPIN1, CIB1, CLEC2D, CLU, COQ6, CPD, CREB3, CSGALNACT2, CTNNB1, CUL4B, CYP3A7, CYP4F2, CYP4F3, DCAF11, DDR1, DNALI1, DPYSL2, EDA, EEF1G,
EGFL6, EIF2AK1, EIF3J, EPHX1, EPOR, ERGIC3, ERMAP, ETFB, ETFDH, FAM156A, FGG, FNDC5, FRA10AC1, GFER, GK, GPD1, GPX3, GSDMB, GSTM1, HBG1, HBG2, HEMGN, IGFBP2, IGHG2, ILF2,
IMMT, INSR, ITGA2B, ITIH4, ITSN1, ITSN2, LAMTOR3, LEPR, LIMS1, LRRC59, LSM3, LSS, LY86, MAGED1, MAP3K4, MAP4K1, MASP1, MCM10, MED12L, MEG3, MMP25, MPZL1, MS4A6A, MT1F, MT1H,
MTR, MYL4, NCOR2, NDUFAF7, NFE2, NFE2L2, NIN, NPDC1, NTN4, NUP50, NUSAP1, OGFOD2, OLA1, OXA1L, PAFAH1B2, PAFAH1B3, PARL, PDIA3, PECR, PHACTR4, PHLDA1, PIK3AP1, PLEKHO1, PPME1, PRG4,
PRKAG1, PROM1, PRSS53, PSG4, PSG9, PTAFR, PTP4A1, PTTG1, PURA, RAD23A, RBM26, RBP4, REN, RNASE3, RPS14, RPS4Y1, RUVBL2, SACS, SDR9C7, SERPINA1, SERPINA10, SERPINA11, SERPINA4, SERPINC1, SF1,
SGMS1, SLC22A4, SLC22A9, SLC23A1, SLC25A39, SLC25A47, SLC2A5, SLC37A4, SLMAP, SMARCD2, SMC2, SPI1, SPTAN1, ST3GAL1, ST6GALNAC4, STIM1, STOML1, STRADB, SULT1C2, SYAP1, TACO1, TAF11, TAX1BP1, TBC1D4, TF,
TGOLN2, THPO, TIMM50, TLR4, TMCO6, TMEM184C, TMEM254, TMEM268, TMEM59, TMOD1, TMPRSS6, TMT1A, TNFSF12, TRAPPC6B, TST, UBE2Q1, UGGT2, USP39, USP54, VRK1, WARS1, WDR26, YOD1, ZC3HAV1, ZNF367
